Organism: Bos taurus
Source: Gene Ontology annotations
Aspect: biological process
Evidence codes: IDA direct assay

Genes annotated directly (1):
- LPL (lipoprotein lipase): involved in, IDA PMID:18635818

Further genes annotated to more specific terms (29):
NMB, SPP1, LPCAT3, SIRT1, GH1, TNFRSF11A, GPS2, CSN1S1, ADIPOQ, LIPG, ABCA3, NKX3-1, NR1H3, CYP19A1, SCP2, PLA2R1, ABCB4, ABCA13, ABCA12, GALR1, APOA1, EEPD1, PTCH1, PRELID1, TNFSF11,
ABCA5, APOE, NR1H2, AVPR1B

GO term: positive regulation of lipid transport
Any process that activates or increases the frequency, rate or extent of the directed movement of lipids into, out of or within a cell, or between cells, by means of some agent such as a transporter or pore.
Identifier: GO:0032370
Synonyms: up regulation of lipid transport; up-regulation of lipid transport; upregulation of lipid transport
Parent terms: is a regulation of lipid transport; is a positive regulation of transport; is a positive regulation of lipid localization
Regulates: positively regulates lipid transport
Child terms with annotated genes: positive regulation of sterol transport (16); positive regulation of intracellular lipid transport (2); positive regulation of acylglycerol transport (1); positive regulation of lipid transport across blood-brain barrier (1); positive regulation of fatty acid transport (4); positive regulation of steroid hormone secretion (6); positive regulation of androstenedione secretion (1); positive regulation of testosterone secretion (1); positive regulation of phospholipid transport (5)
